Organism: Aspergillus nidulans FGSC A4
Source: Gene Ontology annotations
Aspect: molecular function
Evidence codes: IBA biological aspect of ancestor; IEA electronic annotation

Genes annotated directly (1):
- ANIA_00730: enables, IBA; IEA

GO term: single-stranded DNA 5'-3' DNA exonuclease activity
Catalysis of the sequential cleavage of nucleotides (such as mononucleotides or dinucleotides) from a free 5' terminus of a single-stranded DNA molecule.
Identifier: GO:0045145
Parent terms: is a single-stranded DNA exodeoxyribonuclease activity; is a 5'-3' DNA exonuclease activity
